# cone-rod dystrophy 11

Organism: Drosophila melanogaster
Source: Alliance of Genome Resources disease annotations
Evidence codes: IEA electronic annotation

A cone-rod dystrophy that has material basis in heterozygous mutation in the RAX2 gene on chromosome 19p13.

Associated genes (1):
- Rx (Retinal Homeobox): implicated via orthology, IEA based on RAX2 (Hsa)

Identifier: DOID:0111018
Synonyms: CORD11
Parent terms: is a cone-rod dystrophy; is a retinitis pigmentosa
